Organism: Homo sapiens
Source: DGIdb

Targets (9):
- IL1B (interleukin 1 beta): NCI
- GGT1 (gamma-glutamyltransferase 1): NCI
- MPO (myeloperoxidase): NCI
- GHRL (ghrelin and obestatin prepropeptide): NCI
- MYC (MYC proto-oncogene, bHLH transcription factor): NCI
- CDX2 (caudal type homeobox 2): NCI
- IL2RA (interleukin 2 receptor subunit alpha): NCI
- IL7 (interleukin 7): NCI
- TYMS (thymidylate synthetase): NCI

Compound: DRUGSATFDA.NDA:008378
